Organism: Homo sapiens
Source: Harmonizome dataset HMDB Metabolites of Enzymes
Set type: metabolite
Association: protein-metabolite associations by manual literature curation
Measurement: association by literature curation

Genes (34):
- APOA1 (apolipoprotein A1)
- APOA4 (apolipoprotein A4)
- APOA5 (apolipoprotein A5)
- APOB (apolipoprotein B)
- APOC3 (apolipoprotein C3)
- APOE (apolipoprotein E)
- CD36 (CD36 molecule (CD36 blood group))
- CEL (carboxyl ester lipase)
- CES1 (carboxylesterase 1)
- CETP (cholesteryl ester transfer protein)
- CPT1A (carnitine palmitoyltransferase 1A)
- CPT1B (carnitine palmitoyltransferase 1B)
- CPT2 (carnitine palmitoyltransferase 2)
- DGAT1 (diacylglycerol O-acyltransferase 1)
- DGAT2 (diacylglycerol O-acyltransferase 2)
- LIPA (lipase A, lysosomal acid type)
- LIPC (lipase C, hepatic type)
- LIPE (lipase E, hormone sensitive type)
- LIPF (lipase F, gastric type)
- LIPG (lipase G, endothelial type)
- LPL (lipoprotein lipase)
- MGLL (monoglyceride lipase)
- MOGAT1 (monoacylglycerol O-acyltransferase 1)
- MOGAT2 (monoacylglycerol O-acyltransferase 2)
- MOGAT3 (monoacylglycerol O-acyltransferase 3)
- MTTP (microsomal triglyceride transfer protein)
- P4HB (prolyl 4-hydroxylase subunit beta)
- PLB1 (phospholipase B1)
- PNLIP (pancreatic lipase)
- PNLIPRP1 (pancreatic lipase related protein 1)
- PNLIPRP2 (pancreatic lipase related protein 2 (gene/pseudogene))
- PNPLA3 (patatin like domain 3, 1-acylglycerol-3-phosphate O-acyltransferase)
- PNPLA4 (patatin like domain 4, phospholipase and triacylglycerol lipase)
- SLC27A1 (solute carrier family 27 member 1)

Gene list: TG(20:3n6/20:1(11Z)/22:5(7Z,10Z,13Z,16Z,19Z))
Link: http://www.hmdb.ca/metabolites/HMDB53794
